Organism: Homo sapiens
Source: Enrichr library Rummagene transcription factors
Set type: gene sets mined from supplementary tables of open-access papers
Resource: https://rummagene.com/

Genes (11):
- CARHSP1 (calcium regulated heat stable protein 1)
- CHAF1B (chromatin assembly factor 1 subunit B)
- EYA3 (EYA transcriptional coactivator and phosphatase 3)
- NCOA7 (nuclear receptor coactivator 7)
- PKN1 (protein kinase N1)
- PSIP1 (PC4 and SRSF1 interacting protein 1)
- RELA (RELA proto-oncogene, NF-kB subunit)
- STAT3 (signal transducer and activator of transcription 3)
- STAT6 (signal transducer and activator of transcription 6)
- USP39 (ubiquitin specific peptidase 39)
- YAP1 (Yes1 associated transcriptional regulator)

Gene list: PMC7775467-41598 2020 79804 MOESM5 ESM.xlsx-sample NFkappaB-P65-Name NFKB1
Study: PMC7775467
